Organism: Homo sapiens
Source: MSigDB 2026.2.Hs, GO biological process

Members (19):
ATP8B1 CHRNB2 DCANP1 EGR2 HOXA1 MAFB NEUROG1 NRP1 NRP2 PAX2 PHOX2A PLXNA1 PLXNA3 PLXNA4 SEMA3A SEMA3F TBX1 TFAP2A TIFAB

Gene list: GOBP_CRANIAL_NERVE_MORPHOGENESIS
cranial nerve morphogenesis
Exact source: GO:0021602
